Relations of Homo sapiens RNF17 in curated interaction databases, through Pathway Commons

RNF17 interacts with CBX4 (IntAct) [PMID 21282530]; CDC5L (IntAct/BioGRID) [PMID 20467437]; EPPK1 (BioGRID) [PMID 32460013]; HSF1 (BioGRID) [PMID 36339263]; MSRA (BioGRID) [PMID 32460013]; NBPF10 (BioGRID) [PMID 32460013]; NFX1 (BioGRID) [PMID 32460013]; PRKN (BioGRID) [PMID 35256949]; PRMT1 (BioGRID) [PMID 32460013]; UBE2U (IntAct/BioGRID) [PMID 19690564].